# YKG1 CENTRAL NERVOUS SYSTEM

Organism: Homo sapiens
Source: Enrichr library Cancer Cell Line Encyclopedia
Set type: genes highly expressed in a cancer cell line relative to other lines
Resource: https://portals.broadinstitute.org/ccle/home

Genes (108):
- ABCA6 (ATP binding cassette subfamily A member 6)
- ABCA8 (ATP binding cassette subfamily A member 8)
- ADGRB3 (adhesion G protein-coupled receptor B3)
- ANGPT2 (angiopoietin 2)
- ARHGAP36 (Rho GTPase activating protein 36)
- BEAN1 (brain expressed associated with NEDD4 1)
- CDKN2B-AS1 (CDKN2B and CDKN2A antisense cis and trans regulatory RNA 1)
- CFAP299 (cilia and flagella associated protein 299)
- CHI3L1 (chitinase 3 like 1)
- CLEC1A (C-type lectin domain family 1 member A)
- CLEC2B (C-type lectin domain family 2 member B)
- CNIH3 (cornichon family AMPA receptor auxiliary protein 3)
- COL13A1 (collagen type XIII alpha 1 chain)
- COL21A1 (collagen type XXI alpha 1 chain)
- COL4A5 (collagen type IV alpha 5 chain)
- COL4A6 (collagen type IV alpha 6 chain)
- COPS8 (COP9 signalosome subunit 8)
- CRTAM (cytotoxic and regulatory T cell molecule)
- CSMD2 (CUB and Sushi multiple domains 2)
- DNM3 (dynamin 3)
- DRAXIN (dorsal inhibitory axon guidance protein)
- DRD1 (dopamine receptor D1)
- EN1 (engrailed homeobox 1)
- ETV1 (ETS variant transcription factor 1)
- EXTL3 (exostosin like glycosyltransferase 3)
- F13A1 (coagulation factor XIII A chain)
- FAM131B (family with sequence similarity 131 member B)
- FGF5 (fibroblast growth factor 5)
- FOXG1 (forkhead box G1)
- GALR1 (galanin receptor 1)
- GPM6A (glycoprotein M6A)
- GPR15 (G protein-coupled receptor 15)
- GRIN2A (glutamate ionotropic receptor NMDA type subunit 2A)
- HOXB3 (homeobox B3)
- HPGD (15-hydroxyprostaglandin dehydrogenase)
- HSD17B3 (hydroxysteroid 17-beta dehydrogenase 3)
- HTR2A (5-hydroxytryptamine receptor 2A)
- IGDCC4 (immunoglobulin superfamily DCC subclass member 4)
- IL17RD (interleukin 17 receptor D)
- ITGA10 (integrin subunit alpha 10)
- ITGA8 (integrin subunit alpha 8)
- KANK4 (KN motif and ankyrin repeat domains 4)
- KCNE4 (potassium voltage-gated channel subfamily E regulatory subunit 4)
- KCTD4 (potassium channel tetramerization domain containing 4)
- KLHL4 (kelch like family member 4)
- LAIR2 (leukocyte associated immunoglobulin like receptor 2)
- LHCGR (luteinizing hormone/choriogonadotropin receptor)
- LHX8 (LIM homeobox 8)
- LINC01551 (long independently transcribed non-coding RNA 1551)
- LMO3 (LIM domain only 3)
- LOC100507353
- LOC100507530
- LOC645722
- LOC728052
- LRATD1 (LRAT domain containing 1)
- LRRC17 (leucine rich repeat containing 17)
- LRRTM2 (leucine rich repeat transmembrane neuronal 2)
- LSAMP (limbic system associated membrane protein)
- MAB21L1 (mab-21 like 1)
- MAFB (MAF bZIP transcription factor B)
- MAGI2 (membrane associated guanylate kinase, WW and PDZ domain containing 2)
- MDGA1 (MAM domain containing glycosylphosphatidylinositol anchor 1)
- MIR9-2HG (MIR9-2 host gene)
- MMP16 (matrix metallopeptidase 16)
- NDP (norrin cystine knot growth factor NDP)
- NDST3 (N-deacetylase and N-sulfotransferase 3)
- NFIX (nuclear factor I X)
- NIM1K (NIM1 serine/threonine protein kinase)
- NKD1 (NKD inhibitor of Wnt signaling pathway 1)
- NPAS3 (neuronal PAS domain protein 3)
- NPY1R (neuropeptide Y receptor Y1)
- OTX1 (orthodenticle homeobox 1)
- PCDHB7 (protocadherin beta 7)
- PCDHB9 (protocadherin beta 9)
- PCSK1 (proprotein convertase subtilisin/kexin type 1)
- PDK4 (pyruvate dehydrogenase kinase 4)
- PIEZO2 (piezo type mechanosensitive ion channel component 2)
- POU3F2 (POU class 3 homeobox 2)
- PWWP3B (PWWP domain containing 3B)
- RFTN2 (raftlin family member 2)
- RGS2 (regulator of G protein signaling 2)
- RHOJ (ras homolog family member J)
- RNF112 (ring finger protein 112)
- RTL5 (retrotransposon Gag like 5)
- SALL1 (spalt like transcription factor 1)
- SBSPON (somatomedin B and thrombospondin type 1 domain containing)
- SFRP2 (secreted frizzled related protein 2)
- SIM2 (SIM bHLH transcription factor 2)
- SLC14A1 (solute carrier family 14 member 1 (Kidd blood group))
- SLC39A12 (solute carrier family 39 member 12)
- SNCAIP (synuclein alpha interacting protein)
- SNED1 (sushi, nidogen and EGF like domains 1)
- SOBP (sine oculis binding protein homolog)
- STC1 (stanniocalcin 1)
- SYTL5 (synaptotagmin like 5)
- TAFA2 (TAFA chemokine like family member 2)
- TBXAS1 (thromboxane A synthase 1)
- TCEAL7 (transcription elongation factor A like 7)
- TDO2 (tryptophan 2,3-dioxygenase)
- THAP2 (THAP domain containing 2)
- TM4SF18 (transmembrane 4 L six family member 18)
- TMEM100 (transmembrane protein 100)
- TRDC (T cell receptor delta constant)
- TRIL (TLR4 interactor with leucine rich repeats)
- TSIX (TSIX transcript, XIST antisense RNA)
- ZNF385D (zinc finger protein 385D)
- ZNF471 (zinc finger protein 471)
- ZPLD1 (zona pellucida like domain containing 1)
